Organism: Saccharomyces cerevisiae S288C
Source: Saccharomyces Genome Database phenotype annotations

Genes whose perturbation gives this phenotype (1):
- VHR2 (Vhr2p): null, classical genetics, minimal media, hypersensitivity to low tryptophan rescued by TAT2 overexpression PMID:31954176

Phenotype: resistance to chemicals: absent (tryptophan)
Parent terms: is a resistance to chemicals: absent
